Natural killer cell, Salivary gland
Homo sapiens, CellMarker 2.0

Cell Ontology: CL:0000623
Papers: The differential immune responses to COVID-22 in peripheral and lung revealed by single-cell RNA sequencing. Cell discovery 2020 (PMID 33101705) | NKp33 Receptor Upregulation in Salivary Glands of Sjögren's Syndrome Characterizes Ectopic Lymphoid Structures and Is Restricted by Rituximab Treatment. Frontiers in immunology 2021 (PMID 34594326) | Lysosomal exocytosis of HSP70 stimulates monocytic BMP6 expression in Sjögren's syndrome. The Journal of clinical investigation 2022 (PMID 35113815)
Tissue: Salivary gland
Condition: normal

Marker genes (4):
- KLRF1 (killer cell lectin like receptor F1): experiment (PMID 33101705)
- NCAM1 (neural cell adhesion molecule 1): reported as CD56; experiment (PMID 34594326, 35113815)
- NCR1 (natural cytotoxicity triggering receptor 1): experiment (PMID 34594326)
- NCR3 (natural cytotoxicity triggering receptor 3): reported as NKp30; experiment (PMID 34594326)
